hydroxypyruvate isomerase activity
Homo sapiens, Gene Ontology annotations

Catalysis of the reaction: 3-hydroxypyruvate = 2-hydroxy-3-oxopropanoate.

Identifier: GO:0008903
Parent terms: is a intramolecular oxidoreductase activity, interconverting aldoses and ketoses
Aspect: molecular function
Evidence codes: IBA biological aspect of ancestor; IEA electronic annotation

Genes annotated directly (1):
- HYI (hydroxypyruvate isomerase (putative)): enables, IEA; IBA
